Organism: Homo sapiens
Source: GenCC gene-disease validity submissions

Genes (1):
- GMNN (geminin DNA replication inhibitor): moderate (autosomal dominant, ClinGen) PMID:14712211 PMID:22918581; strong (autosomal dominant, Labcorp Genetics (formerly Invitae)) PMID:26637980; strong (autosomal dominant, G2P) PMID:26637980; strong (autosomal dominant, PanelApp Australia) PMID:26637980

Disease: Meier-Gorlin syndrome 6
Identifier: MONDO:0014794
